Disease: proteosome-associated autoinflammatory syndrome 4
Species: Drosophila melanogaster
Database: Alliance of Genome Resources disease annotations
Description: A proteasome-associated autoinflammatory syndrome that is characterized by onset of panniculitis and erythematous skin lesions in early infancy with variable features of lymphadenopathy, myositis, delayed motor and speech development and autoimmune features and that has material basis in compound heterozygous mutation in the PSMG2 gene on chromosome 18p11.
Identifier: DOID:0060915
Synonyms: PRAAS4; PROTEASOME-ASSOCIATED AUTOINFLAMMATORY SYNDROME 4; PSMG2-RELATED CONDITION
Parent terms: is a autosomal recessive disease; is a proteasome-associated autoinflammatory syndrome
Evidence codes: IEA electronic annotation

Associated genes (1):
- CG12321 (uncharacterized protein): implicated via orthology, IEA based on PSMG2 (Hsa)
